# primary autosomal recessive microcephaly 12

Organism: Saccharomyces cerevisiae S288C
Source: Alliance of Genome Resources disease annotations
Evidence codes: IEA electronic annotation

A primary autosomal recessive microcephaly that has material basis in homozygous or compound heterozygous mutation in the CDK6 gene on chromosome 7q21.

Associated genes (1):
- CAK1 (cyclin-dependent protein kinase-activating kinase CAK1): implicated via orthology, IEA based on CDK6 (Hsa)

Identifier: DOID:0070284
Synonyms: CDK6-related condition; MCPH12
Parent terms: is a autosomal recessive primary microcephaly
